# non-canonical NF-kappaB signal transduction

Organism: Sus scrofa
Source: Gene Ontology annotations
Aspect: biological process
Evidence codes: IBA biological aspect of ancestor; IEA electronic annotation

An intracellular signaling cassette characterized by the NIK-dependent processing and activation of NF-kappaB. Begins with activation of the NF-kappaB-inducing kinase (NIK), which in turn phosphorylates and activates IkappaB kinase alpha (IKKalpha). IKKalpha phosphorylates the NF-kappa B2 protein (p100) leading to p100 processing and release of an active NF-kappaB (p52). The non-canonical NF-kappaB signaling pathway is generally activated by ligands of the TNF receptor superfamily, including lymphotoxin beta (LTB), CD40, OX40, RANK, TWEAK and B cell-activating factor (BAFF).

Genes annotated directly (3):
- REL (REL proto-oncogene, NF-kB subunit): involved in, IBA
- RELB (RELB proto-oncogene, NF-kB subunit): involved in, IBA; IEA
- RELA (RELA proto-oncogene, NF-kB subunit): involved in, IBA; IEA

Genes annotated directly: involved in, IEA (10):
AMFR, BTRC, CHUK, MAP3K14, NFKB1, NFKBIA, TAB2, TAB3, TRAF2, TRAF6

Identifier: GO:0038061
Synonyms: NIK-IKK kinase cascade; NIK-IKK signaling pathway; NIK-IKK-alpha cascade; NIK/NF-kappaB cascade; NIK/NF-kappaB signal transduction; NIK/NF-kappaB signaling
Parent terms: is a intracellular signaling cassette
